chronic rhinitis
Danio rerio, Alliance of Genome Resources disease annotations

A rhinitis which is persistent and long-lasting. It may occur with diseases such as syphilis, tuberculosis, rhinoscleroma, rhinosporidiosis, leishmaniasis, blastomycosis, histoplasmosis, and leprosy, all of which are characterized by the formation of inflamed lesions (granulomas) and the destruction of soft tissue, cartilage, and bone. Chronic rhinitis causes nasal obstruction, pus-filled discharge from the nose, and frequent bleeding.

Identifier: DOID:8252
Parent terms: is a rhinitis
Evidence codes: IEA electronic annotation

Associated genes (1):
- edn1 (endothelin 1): marker via orthology, IEA based on EDN1 (Hsa)
